# restrictive dermopathy

Organism: Xenopus laevis
Source: Alliance of Genome Resources disease annotations
Evidence codes: IEA electronic annotation

A skin disease characterized by thin, tightly adherent translucent skin with erosions at flexure sites, superficial vessels, typical facial dysmorphism, and generalized joint ankylosis. Prenatal signs may include intrauterine growth retardation, reduced fetal movements, polyhydramnios, and premature rupture of the membranes. Most infants die within the first week of life.

Associated genes (2):
- zmpste24.L (zinc metallopeptidase STE24 L homeolog): implicated via orthology, IEA based on ZMPSTE24 (Hsa)
- zmpste24.S (zinc metallopeptidase STE24 S homeolog): implicated via orthology, IEA based on ZMPSTE24 (Hsa)

Further genes annotated to more specific terms (2):
lmna.S, lmna.L

Identifier: DOID:0060762
Synonyms: fetal hypokinesia sequence due to restrictive dermopathy; hyperkeratosis-contracture syndrome; infantile restrictive dermopathy; lethal restrictive dermopathy; lethal tight skin contracture syndrome; tight skin contracture syndrome
Parent terms: is a Skin Abnormalities; is a Laminopathies; is a Contracture
Child terms with annotated genes: restrictive dermopathy 1 (2); restrictive dermopathy 2 (2)
